chromatin assembly (GO:0031497)
Saccharomyces cerevisiae, YeastEnrichr library GO Biological Process 2018

Set type: genes annotated to a Gene Ontology biological process

Genes (27):
APC5 APC9 ARP9 CAC2 CDC26 CHD1 CSE4 CYC8 DOC1 FPR3 FPR4 FUN30 HHT1 HIF1 INO80 ISW2 NAP1 NUP170 RLF2 RSC3 RSC6 SIR3 SPT16 SPT6 STH1
TUP1 VPS75
